Pai-1 Polymorphism
Homo sapiens, Harmonizome dataset DisGeNET Gene-Disease Associations

Link: https://www.disgenet.org/browser/0/1/0/C3160844
Set type: disease
Association: gene-disease associations curated from genetic association studies
Measurement: genetic association by data aggregation from genome-wide association and other genetic association studies

Genes (10):
AGT, CPB2, F2, FGB, IL1A, IL1B, IL6, PLAT, SERPINE1, TEK
